# SPRY2

Organism: Homo sapiens
Source: miEAA, miRTarBase mature

microRNAs (10):
hsa-miR-1-3p, hsa-miR-21-5p, hsa-miR-23a-3p, hsa-miR-122-5p, hsa-miR-26b-5p, hsa-miR-27a-3p, hsa-miR-124-3p, hsa-miR-181a-5p, hsa-miR-148a-3p, hsa-miR-24-2-5p
